Organism: Drosophila melanogaster
Source: Alliance of Genome Resources curated wild-type expression

Genes expressed here (2):
- cora (coracle): (embryonic stage 16, immunohistochemistry) PMID:8162854; (embryonic stage 15, immunohistochemistry) PMID:8162854; 3 more
- pros (prospero): (embryonic stage, RNA in situ) PMID:1673362

Structure: abdominal 1 lateral pentascolopidial chordotonal organ lch5
Any abdominal lateral pentascolopidial chordotonal organ lch5 (FBbt:00002831) that is part of some abdominal segment 1 (FBbt:00000022).
Identifier: FBbt:00002832
Parent terms: is a abdominal lateral pentascolopidial chordotonal organ lch5; part of larval abdominal segment 1
